# PMC5995216 F2

Organism: Homo sapiens
Source: Enrichr library PFOCR Pathways 2023
Set type: genes read from a pathway figure of a published paper
Resource: https://pfocr.wikipathways.org/

Genes (9):
- ULK1 (unc-51 like autophagy activating kinase 1)
- ATG101 (autophagy related 101)
- ATG13 (autophagy related 13)
- ATG7 (autophagy related 7)
- ATG3 (autophagy related 3)
- ATG12 (autophagy related 12)
- NBR1 (NBR1 autophagy cargo receptor)
- ATG10 (autophagy related 10)
- ATG5 (autophagy related 5)

Study: PMC5995216
